Organism: Rattus norvegicus
Source: Rat Genome Database Pathway Ontology annotations
Evidence codes: ISO sequence orthology

Genes annotated directly (1):
- Vhl (von Hippel-Lindau tumor suppressor): ISO PMID:22035299

Pathway: altered hypoxia inducible factor pathway
A hypoxia inducible pathway that deviates from what its normal course should be. Mutations in the von Hippel-Lindau (Vhl), the E3 ubiquitin ligase which targets Hif alpha for degradation under normoxic conditions, lead to a constitutively active pathway regardless the levels of oxygen. Mutations in Vhl and a number of other genes have been implicated in renal cancers.
Identifier: PW:0001102
Parent terms: is a hypoxia inducible factor pathway; is a altered oxygen homeostasis pathway; is a altered transcription factor mediated signaling pathway; is a altered transcription pathway via transcription factor mediated signaling
